GO term: phosphatidylethanolamine transfer activity
Species: Canis lupus familiaris
Database: Gene Ontology annotations
Description: Removes phosphatidylethanolamine from a membrane or a monolayer lipid particle, transports it through the aqueous phase while protected in a hydrophobic pocket, and brings it to an acceptor membrane or lipid particle.
Identifier: GO:1904121
Synonyms: phosphatidylethanolamine carrier activity
Parent terms: is a phospholipid transfer activity
Aspect: molecular function
Evidence codes: IEA electronic annotation

Genes annotated directly (2):
- MTTP (microsomal triglyceride transfer protein): enables, IEA
- PLTP (phospholipid transfer protein): enables, IEA
